Organism: Bos taurus
Source: Gene Ontology annotations
Aspect: cellular component
Evidence codes: ISS sequence or structural similarity

Genes annotated directly (1):
- SERPINA5 (serpin family A member 5): part of, ISS

GO term: protein C inhibitor-KLK3 complex
A heterodimeric protein complex that contains protein C inhibitor (SERPINA5) and prostate-specific antigen (KLK3); formation of the complex inhibits the serine protease activity of prostate-specific antigen.
Identifier: GO:0036029
Synonyms: PCI-KLK3 complex; plasma serine protease inhibitor-KLK3 complex; protein C inhibitor-kallikrein-3 complex; protein C inhibitor-prostate-specific antigen complex; serpin A5-KLK3 complex; SERPINA5-KLK3 complex
Parent terms: is a serine protease inhibitor complex
